Organism: Homo sapiens
Source: ENCORI (starBase), predicted sites supported by Argonaute CLIP-seq

Targets (1690):
HABP4, WDR3, NAP1L1, ARF4, ARPC4, ZNF747, FGF1, FBXW11, PPP1R16A, UBE2D1, HK2, MTA2, GPATCH4, RAB11FIP5, EEIG2, TRIM2, MAU2, NEU3, CSNK1D, EPB41L1, PRKAR2A, USP2, HIPK3, ATG9A, VSIG10,
SHE, COQ9, USB1, SMURF1, ACADVL, GABPA, GAS1, ZNF28, NCKIPSD, ETV5, HLA-B, GADD45A, TP53INP1, NFIX, HACD3, PARP16, GAPVD1, SELENON, SLC7A2, IRGQ, CAP1, BCL7B, BBS7, CMIP, RIT1,
IL6ST, TMEM63B, RHOT2, RNF145, TRAPPC10, TMEM9B, PSEN1, GOLGA8A, IKBIP, TEK, GATAD2B, PMAIP1, SEC61A1, RIMOC1, UQCC4, TMCO1, UBE2D3, PPP6R2, PDRG1, PKDCC, PPTC7, DCTD, MATR3, DICER1, PEX26,
CADM1, ATP6V0B, STK40, PNRC2, S100A16, VKORC1, MTF1, TASP1, ELMO1, ASH1L, MTDH, SULF1, ITGA3, CYB561A3, CAPRIN1, SLC24A3, MED13L, IP6K2, HLA-DQA1, SNX6, KIF5C, ID1, SEPTIN2, LTBP1, NCAPD2,
MOB3A, FERRY3, VPS37B, SRSF11, ZNF317, LMBR1, PPP1R9A, LIPG, SARM1, NUDT8, CEBPG, TEX2, LTBR, SESN2, ZNF217, TMEM127, MBOAT2, AREL1, SH3BP2, TNPO1, ZNFX1, HLA-C, ZNF516, UGGT1, TAX1BP1,
KMT2E, TTYH3, DDX49, EMP1, DPP3, S1PR1, MYO9A, TMEM200B, KLF12, PFAS, DCK, TXLNG, CSRNP1, CTBP1, AC018809.3, PRC1, RAB14, YWHAB, ZBTB16, IMP3, SNAP91, HP1BP3, USP31, TMEM263, SCML2,
FKBP9, SLC24A2, UBR1, SIK2, HECTD2, ARMH3, APPL1, CACNA2D2, DIPK2A, RASSF8, GPATCH8, C19orf12, OSTF1, PHLDB2, LASP1, VPS37A, IGF2BP1, NQO1, CSRP1, SMURF2, RLIM, DDX6, OSTM1, AQP4, PDCD6IP,
MAP2K4, ZBTB46, NFE2L1, ZFYVE26, AHRR, LYSMD3, C1D, CCDC149, MLLT10, CMTR1, DIP2A, AGPAT3, CD47, TIMMDC1, ARCN1, CHD7, ENAH, SELENOF, SLC16A14, CANT1, UCK1, LMAN1, YARS1, FRY, ASAP1,
KDM6B, MTMR6, RAC1, CHMP3, C1GALT1C1, HHEX, METTL16, BTG2, TMF1, CBX2, RAB34, F3, FADS2, CYB5R3, MEX3C, VKORC1L1, ARIH2, FNDC3B, EDNRA, CCSER1, HMCES, SERPINB9, SLC71A2, SLC35F6, GPRIN3,
NIBAN2, ERRFI1, ANXA4, PHF20, ZMAT3, AK4, PLEKHH1, DNM3, RP2, LTAP1, KCTD2, POC1B-GALNT4, SACS, TNS1, LTBP2, RCAN2, TIMP3, CENPF, SMIM13, PDK4, SKP1, KLF13, POU3F2, CYCS, SYT13,
ERBB3, NUP43, SNRPN, CD99L2, VEZF1, ASPH, TMEM47, ABCD1, ZNF512B, ROGDI, CELF2, CAND1, OSBPL5, KLF4, CPEB3, ZNF704, SOS1, SLC2A3, FAM81A, HGS, DLX1, SCARB2, PTPRB, TIMP2, TBC1D20,
ZNF324, PTPN4, CNOT6, EPB41L2, CRELD1, CTSZ, HACD2, PATL1, LEPROT, UBE2K, IGF1R, IQANK1, UCK2, SYNJ1, WAPL, ARHGAP35, AL121758.1, SEPTIN7, SOX13, MED1, CSF3, UQCRQ, SRF, PDIA3, ADAT2,
FBXW10B, TERF2IP, LTO1, DENND6A, RHOF, FUT9, MGAT4A, YPEL3, NF1, LMAN2L, SH3BP5L, STK10, MTARC1, SOS2, PPP1R13B, LRIG1, NEGR1, ICMT, CDC14A, ACHE, ULK1, NOVA1, ADCY2, BAZ2A, ITPK1,
TET2, ADAM22, TBC1D8, CCT6A, AUTS2, NSMF, CEP170B, MAP1B, GPCPD1, ISLR, CBX3, UBE2N, KRT8, CHML, MOGS, MYO18A, JAK1, ENG, ORMDL1, ADRA2A, SS18, SH3KBP1, FZD5, DOCK6, SEPTIN9,
PKM, LRRC41, TMEM43, STX16-NPEPL1, NHSL3, CREB3L2, NMD3, PPFIA1, TMEM223, PTGS2, TGFBR2, TP53BP2, TNRC6A, PM20D2, TTLL12, SLF2, EOGT, PREX1, BCL2L13, NIN, GNAS, UQCRFS1, TATDN2, ADCY6, BCL7A,
TXNRD1, ZBTB43, GRK2, ACSL3, PBXIP1, VOPP1, DDAH1, FBXO17, UBE4A, NAGPA, NCBP2, OBI1, AC010463.1, ZNF532, TTBK2, SGCB, RAB11FIP4, DDX54, FBXO28, CTSF, ZDHHC24, LDOC1, SPINDOC, GALNT7, PRRC2C,
GTPBP4, KBTBD6, ESYT2, AKAP13, CAD, DCP1A, ZNF142, GAA, SLF1, PALD1, MFGE8, RCC1, ZBTB33, G3BP2, SLC44A1, STK4, USP9X, C1RL, SEC22A, CNPY4, GALC, ARHGEF17, PRLR, CEP350, BABAM1,
CCSAP, ARL8B, SNN, RPS6KC1, GAP43, SETD2, MID1IP1, AC068946.2, CAMSAP1, SOCS3, ADO, HHIP, CRTC3, BTBD3, NFYA, RAB39B, SLC1A4, DUSP1, MPPED2, CDKN1B, NDST1, ZNF621, ALG13, SUMF1, THBS1,
AP3M1, SLC7A14, BTF3L4, GPRC5B, AL358472.7, PHACTR2, USP6, LTBP4, UTP14C, SVIL, IGF2BP3, C19orf53, ALB, PRKAA1, LMBR1L, C2orf68, TOR1AIP2, OAZ2, USP7, MAP2K1, BACH1, GPR161, NT5C3B, ATOSB, CASP2,
NPTX1, CLCN3, PTEN, WNT5A, TSPAN17, MANEA, BTN3A1, HMOX1, DCP2, WNT10B, E2F3, MAST3, TAGLN2, ABHD12, WASHC2A, HNRNPA2B1, DGKD, MRTO4, ZNF451, FBXL3, AMOTL2, AC132217.2, NOG, DST, SMIM12,
ATF7, SUPT16H, PPRC1, EIF4H, PEA15, PPIL4, ZNF319, SLC5A3, MNT, HOMER1, USP25, CDR2L, TAF5L, B4GALT5, KDM1B, CLTA, RECK, MRPL49, KAT6A, ZDHHC17, TRIM25, BNIP3L, LIPA, SCARA3, LMO4,
MYH9, TRNP1, MEF2A, ZNF286A, MAPK10, PPP1R12A, UBTF, RRM2B, LAMP2, FOXF2, DEDD, PPM1F, PLPP3, TTL, CCNF, USP46, STX6, ERLIN1, NIPA1, UBE2Q1, SLC9A6, PPP1CB, HIRA, DKK1, OTUD4,
INSIG1, UBQLN1, RABGEF1, CDK5R1, DSC2, PLAU, HIKESHI, C12orf76, CDCP1, CHD9, EEIG1, DDN, AL033529.1, EMC1, CBLN2, NT5C3A, MPDZ, SLC44A2, DPF2, JARID2, HSPB7, EBP, HTD2, DIP2B, SMARCA2,
USP40, OSBPL11, RNF157, ADAM10, POFUT1, PHC2, CPEB4, SURF4, STX12, PCNX3, STK38L, TRIM11, EPHA4, BCL2L11, YTHDC2, SURF6, MCL1, AKAP1, ZDHHC16, CPTP, PXMP4, LNPK, FBXO10, CHIC1, GPSM1,
NOTCH1, CCDC80, ZDHHC23, BRK1, SOX5, ZNF92, EFNA3, DCAKD, PITPNB, MTMR9, FBN1, RAB40C, LCOR, SEC23A, ABHD13, PIK3R3, ATP2B4, MAFF, NT5DC3, ZCCHC14, STAT1, PGAP1, SIK1, NR2C2AP, SNX27,
RBFOX2, RNF24, PGR, HAS3, PSD3, ICAM1, ETNK1, ZNF274, ANGPT2, CDK19, ACOX1, EPS15, RAP2A, FAABTP, SC5D, PPP6C, MEX3A, EIF5A2, LAMB2, GPAT4, ATP2A2, TOMM70, ADGRL2, HILPDA, CDKN2B,
FAM13B, SREBF2, SLC39A10, ESRP2, TMEM9, USP32, PPP2R5C, ZFHX2, DIAPH1, CSF1, NECTIN1, CDPF1, GREM1, FYCO1, PAFAH1B1, C6orf62, METTL2B, NME7, KIF2C, DPP9, HERPUD1, SMPD1, GTPBP10, ADGRF5, ZBTB47,
PURB, LGALS8, TMEM245, UAP1L1, ASB6, EZR, HSP90AA1, RNF217, RERE, GFOD1, SSH1, STBD1, RBL2, EIF2AK2, TMEM164, TJP2, GNPDA1, AC022384.1, TOB2, LBR, REPIN1, SLC2A1, RICTOR, RPP14, EYA3,
CLCN6, NIBAN1, ARID3A, FBXO11, C3orf70, PDE2A, CYB5R4, EDEM3, VGLL3, CLTC, CFL2, KIF14, ADCYAP1R1, TSPAN13, ESR1, MAST4, INO80, SUDS3, MAF1, TRIM3, NUCKS1, AKTIP, PRRC1, AKAP11, SLC12A7,
TMOD2, HCCS, ANKRD52, ATP6AP2, PIM3, CLIC4, IPO8, USP22, EEA1, USP47, SMAD3, NSD1, DGCR2, STAU1, EFNA5, ATG14, NSD2, ABL2, PDLIM1, DCAF7, PRKAG2, HCFC1, AGPAT5, EFHD2, TMEM184B,
COX7B, HLF, BIRC6, CERS6, ZMIZ1, ETS1, DDX17, CDCA5, LNPEP, EIF2AK1, GPR180, ATP6V0E2, HMGB3, ZBED4, COL2A1, NREP, TRAF7, H2AC4, SAMD10, SZRD1, SDR39U1, SGMS1, RNPEPL1, IBA57, ST3GAL1,
TNPO2, ZNF275, PICALM, ABLIM1, BCL2L2, DYRK2, SLC8A1, DMKN, TGOLN2, ABHD17B, UNC119B, PTPN21, DNAJC24, NLK, BTN2A2, PHF3, SERPINE1, AC004922.1, SPIRE1, LARP4B, ITPRIP, HIF1AN, TRIM71, AC124312.1, SIX4,
MIMS1, HK1, IST1, SUPT6H, ADAP1, EPB41L3, MMP15, VEGFA, ZC3H7B, SDCBP, APLP2, TOMM5, FAM53C, TMUB1, GLUL, DUSP3, C5orf24, CIT, CCT2, SNAP29, CDH2, GTF3C4, NKIRAS2, ORMDL2, DNAJB4,
PNMA1, CD276, ALDH1A2, TMEM170A, CHD5, RETREG2, LYSMD2, KREMEN1, JAG2, SLC43A2, SAMTOR, DBNDD1, TUSC2, TSPAN9, BCCIP, BCAT1, PPM1L, AGRN, FOXF1, KIAA1549, EDC4, WDR47, EFNB2, IER5L, PHB1,
MACIR, GPR137C, ZWILCH, FOXP1, PLN, DERPC, MAPK1, NMT1, SIRT7, SUN2, DPY19L1, RTKN, NRAS, RBM38, CALM1, RAB11FIP1, UBXN1, FYRD1, NRARP, ASIC1, DFFA, TTC21B, TCTA, DYRK1B, MFSD6,
FAM234A, RAB2B, PTGFRN, OAS3, TMEM167A, ITGA5, SYT1, CECR2, ZSCAN9, DYNLT1, MIEF1, ATRNL1, QKI, BRPF1, LIMD2, ARHGEF12, EPN2, LGALSL, ZNF609, SLC35F1, TIMELESS, DCUN1D4, DNAJB1, AP1S2, HEATR1,
PHACTR4, RAB12, CDCA7L, KBTBD2, PPP4C, NAP1L4, TLE4, SRPK2, CHD1, ARAP2, LPL, ZC3H14, HIC2, GPX3, CELSR2, AEBP2, JOSD1, GALNT4, RPS6KA3, SLC39A13, CEP44, ADNP2, PI4KA, USP37, SMS,
MMS19, LPP, UBAP2L, HDAC7, RAB1B, FZD6, DYRK1A, TNRC6C, SEMA4B, TRIM59, SYNPO, SHOC2, KDELR2, PIGN, YWHAG, ITGB8, TULP4, PDS5A, ABCA1, OTUD5, MTSS2, GPX8, PCNT, CKAP2, GINS1,
NAB1, SPIN1, LZTS3, CDK1, WBP11, AHR, CKMT1B, HOXC8, CBX5, TENT2, CSNK2A1, APPL2, CHUK, COL5A3, PRKCB, ABHD2, MTMR4, TMEM129, SENP6, SMC5, BCL9L, XPNPEP3, KIF1A, GNPTAB, MPC2,
ARNT2, ZNF689, ZNHIT1, AC139530.2, ATXN7L3, RSBN1L, CYBRD1, NOL10, NOL4L, TUBB6, ASB13, MLEC, ZNF365, PERP, DHX15, RNF152, CCNT2, RC3H2, ROBO1, PPP2R2A, MDFIC, CCDC6, RNF112, CTDSP1, GMFB,
NPEPL1, LRRFIP1, TECPR2, NUS1, SMAD5, BMPR2, SIKE1, KITLG, SGTB, TANC2, HBS1L, C6orf89, MSI2, TMEM144, PRNP, SSR3, DENND5A, OGFOD2, IRF4, CRAMP1, CNOT7, SRSF2, SLC38A1, PRPF40A, MKI67,
PPP2CA, BBX, RGMA, ZBTB41, KLF6, NPTN, DDB1, THEM6, SP1, SYVN1, CHTF8, CENPO, AACS, PTPRA, EHD4, ARL13B, PIGS, ZDHHC9, COX10, DCBLD2, ATXN3, MIER1, VAMP4, SCN8A, SYT4,
DNAJB12, NUDT3, ROCK1, PON2, CD44, ZSWIM6, WDR59, RAB5B, TMEM183A, RPL13, FIGN, LSM14A, SH3PXD2A, TMED7, AGO4, GABPB1, ARRB1, SERINC3, MTMR1, IRS1, PLEKHB2, AC068831.6, PLIN4, CDH1, GATD1,
AL358113.1, SKI, IGFBP5, PGAP6, ENDOD1, TCF4, KLHL18, RXYLT1, NPTXR, EMG1, AP4E1, DLGAP1, ROR1, STX3, SUN1, MTAP, CYB561D2, CGGBP1, RBMXL1, LEPROTL1, ACVR2B, ZNF680, NAV1, TMEM54, AMMECR1L,
DCUN1D2, MGP, BAZ1B, RFX7, ZNF526, ITGA11, FADD, KLF3, PNPLA6, CAV2, TOR1B, DTNA, SERBP1, SH3BGRL3, LRFN1, DEPP1, CYB561D1, SMARCD1, NCLN, NUDCD3, CLDND1, NAA30, PAFAH2, RSBN1, TNRC6B,
SLC7A11, SEPTIN4, LONRF2, PSAP, PEAK1, SNX10, CMTM4, UBE2Z, JMJD8, STX4, PACS1, RAD21, APC, COX6A1, DCUN1D3, HSP90B1, CTSA, DOCK9, SYNM, COX19, LAMB1, TEAD1, KMT2A, MET, ARID4B,
WDTC1, SNRPD1, MAP2K7, ATMIN, TM6SF1, RAB31, NBL1, AC135050.2, WASL, MRPS10, MATCAP2, TMED10, AHNAK2, SH2B3, HECA, TGM2, RNF169, LDB3, COL4A1, CDC42SE2, ELAPOR2, ANTXR2, RALY, SCAF11, VTI1B,
RPF2, TBL1XR1, TUG1, VMP1, ACTG1, TGIF2, PUDP, NSG1, PANX1, BAALC, DHCR7, CYTH3, CDCA4, UBA2, HSPG2, SBDS, PDE7B, NAMPT, PAGR1, DENND4B, TBC1D4, AP2A1, THRB, DDX3X, IGSF3,
YRDC, CALR, AK2, ALDH3B2, DHCR24, EFNA4, FEM1C, ACSL4, PLA2G12A, EDEM1, SF3B3, TSC1, EFCAB14, TOMM6, TMBIM1, RMND5A, USP12, UNC45B, POLDIP3, MAP3K20, CSRNP3, FHIP2A, JAZF1, GORASP2, PODXL,
SRXN1, NCS1, SCOC, RUNX1, CCNA2, ARPC1A, SAE1, CHMP1A, STARD13, RXRA, PGRMC1, ZBTB8A, ALG11, AP1G1, ANAPC5, SNURF, BCL11A, MAFB, RAB21, ARPC5L, PPP2R5E, EP300, GPRC5A, COL18A1, TNIP2,
NPY1R, TSTD2, TERF2, ALPK3, GASK1B, AGO1, RCBTB1, TXLNA, SLC25A44, TFAP2A, ELF4, B3GAT3, FSCN1, OGT, FASTKD4, PPP1R15B, ARPP19, NCKAP1, WDR36, NCEH1, RDH10, MLLT6, PHAF1, DGCR8, TGFBRAP1,
KIT, JAM3, NADK, NUFIP2, TET3, TTPAL, MMD, GBP3, PURA, RTN3, MPRIP, WAC, SLX9, MAGOHB, YOD1, PDE7A, STK35, TIMM23, RAB6A, BNIP2, ZDHHC6, RASSF5, CNIH4, MYBL1, ADAMTS1,
FXR1, ONECUT2, RIMS4, SBF2, TRIOBP, MRPL19, UBE2J1, ZBTB20, NCAM1, PDE4B, GGA2, IRF2BP2, PELI1, JAK2, EPAS1, RALGAPB, ZBTB7A, LYSMD1, AXL, PTPN14, CD151, REV3L, CTDSPL, AHDC1, NAT14,
KCNJ8, ATG4D, KAT7, ZC3H12C, TOR2A, PAG1, SNAPIN, BHLHE40, CYTH1, RIOK1, CORO6, EPDR1, PPME1, S1PR2, ATP8A1, ARF5, ELK4, KLHL5, HMGA2, PNPO, PIP4K2A, SEPTIN10, TMEM18, GNPNAT1, TRIP12,
ACAP2, NAGA, MOSMO, RNF141, BPNT2, SFXN1, SUMF2, INHBB, B4GALT2, CD4, CADM2, AGFG1, PKIA, STXBP1, NRP1, SAPCD2, LIFR, MXD1, LLGL1, ZFPM2, UBE2L3, TSPYL1, MAPRE3, PLXND1, RNF44,
NFAT5, MAF, MRPL58, PLEKHA6, ZBTB34, MAX, LAMA4, TMED5, COL5A1, SATB1, CNIH2, CNR1, ARRDC3, WEE1, RELCH, RER1, SNX8, BTBD2, B4GALT6, SREBF1, TOM1L2, FBXO21, ELOVL5, KLHDC10, UBE2S,
PGD, RCC2, ENSA, TPP1, ETV3, CERK, RPUSD1, MTCL1, LRATD2, TBC1D25, ATP11A, CDC14B, ARK2C, ATP6V1H, MRAS, TIMM10B, RND3, UNKL, XXYLT1, DMPK, TMEM267, UBE2V2, SPTY2D1, FNDC3A, NUP58,
CORO1C, TMEM97, ANKS1A, PDHX, ST3GAL4, CRKL, MAP3K9, SCARB1, CEP55, PIK3CA, BAZ2B, TMSB4X, SREK1, SLTM, METTL2A, CD93, GLRX5, WDR45B, ARFIP1, KLC2, PRELID3B, SYDE1, CELF1, SLC25A39, TUBG1,
GNG12, PAFAH1B2, TFRC, AL365205.1, SGPL1, CHD4, SF1, CPT1A, SPRY2, NACC1, IRX4, BLCAP, SLC38A12, FAM47E-STBD1, RNF138, SEPTIN8, STX16, PDE5A, UBE2G1, SESN3, IGF2, TXNIP, SEMA4C, SLC25A10, AL138752.2,
MVB12B, PIP4K2B, LDLR, USP38, AP2B1, UBN2, CAST, LIF, SCAP, HDGF, VCF1, E2F7, DSTYK, SMAD2, CANX, DYNLL2, FERMT2, C1orf116, KLHL21, DENND4C, SLC7A5, ADAM11, FLOT2, KPNB1, AL049844.1,
SLC4A7, GNB5, ADPRH, GRK3, SPATA2, PPP1R16B, ZNF664, RPS6KA2, LMTK2, NID1, ATP13A3, ALPP, C22orf39, LRRC7, MLLT1, GPI, VPS37C, ERMP1, CASZ1, LPCAT1, CNOT9, KIAA1217, TENT5A, GPN2, DUSP16,
CIAO1, AC027644.4, MITF, AFDN, DPPA4, ARAP3, ILF3, CUX1, RTN4, CSK, AMPD3, BRD4, USP33, PYGB, ITPRID2, SUZ12, PRKAB2, C1GALT1, IKBKB, TUBE1, DCAF10, CDC42EP3, COLGALT1, SECISBP2L, MAPK6,
CNOT1, LARP1, H3-3B, EGR3, RNF38, DIP2C, PPARD, PALS1, DLL4, EGFR, ZNF24, NUDT21, CLOCK, MAFG, ATP5MJ, NRGN, PPIB, BAG3, RPIA, MREG, LZTR1, NKTR, SEC11A, LDB2, AMER1,
CNOT4, ARK2N, EPG5, PTGES3, SLC30A5, TRAK1, EPB41L5, RBM12B, PDXK, XIRP2, FXN, NCOA1, PARP14, CXCL12, SLC38A2, FAM43A, GLYR1, UBE2O, PPARA, GNA13, NDUFS1, FOXK2, FLT1, CDK8, LIN28B,
ZFHX3, TGFA, AC069544.1, TRIM32, USP48, THSD4, PSMD9, ALCAM, PRKACB, NAA15, AKIRIN1, ADARB1, ZNF618, AFG3L2, ATXN1, DAZAP1, EZH1, SLC39A1, DDX18, TANC1, ADAM23, ZDHHC7, UBE3B, CYP7B1, SYNPO2,
PDE4D, TMEM178B, NBEAL2, SPTAN1, NOVA2, ULBP1, SERTAD2, FGF2, ARL6IP1, MYO1B, TMEM165, GFAP, GNS, ATP9A, UHMK1, ARMC8, MACROH2A1, KDM3B, PDCD6-AHRR, NMI, PPP2R1B, PDLIM5, SESTD1, NXPE3, AFF1,
CLSTN3, TRIM23, ARF1, ITSN2, TRAK2, ITPKB, FBXL16, PSMD14, TMSB10, CEP164, PCK1, SUPT20H, CD200, POGK, HS6ST2, ST8SIA3, STT3A, ACVR1, CRIM1, CZIB, UGCG, PHC3, EDC3, CENPX, PIGA,
VPS50, DLST, FMR1, RIPK1, GOLT1B, FGFR3, SETD7, TMTC3, SLC2A14, HAUS8, ZCCHC2, PPP6R1, SH3BP5, ABCD3, PHAX

microRNA: hsa-miR-148a-3p
